ND-B8
Drosophila melanogaster, FlyEnrichr library WikiPathways 2018

Set type: genes taking part in a curated pathway

Genes (27):
mt:ND4, COX5A, ND-20L, ND-B17.2, mt:ND1, mt:ND5, UQCR-11, mt:ND3, mt:ND2, Bmcp, ND-18, ATPsyndelta, ND-19, ATPsynCF6L, ND-ASHI, ND-B14.5A, ND-MLRQ, SdhCL, ND-24, ND-B22, Cox17, RFeSP, mt:ATPase6, Scox, ND-23,
ATPsynO, ND-PDSW
